# GOBP_FOLLICLE_STIMULATING_HORMONE_SECRETION

Organism: Homo sapiens
Source: MSigDB 2026.2.Hs, GO biological process

follicle-stimulating hormone secretion

Members (5):
- INHA (inhibin subunit alpha)
- INHBA (inhibin subunit beta A)
- INHBB (inhibin subunit beta B)
- LEP (leptin)
- TBX3 (T-box transcription factor 3)

Exact source: GO:0046884
